Compound: U-0126
Species: Homo sapiens
Database: DGIdb

Targets (10):
- CYP3A4 (cytochrome P450 family 3 subfamily A member 4): DTC
- VDR (vitamin D receptor): DTC
- EHMT2 (euchromatic histone lysine methyltransferase 2): DTC
- HSD17B10 (hydroxysteroid 17-beta dehydrogenase 10): DTC
- HPGD (15-hydroxyprostaglandin dehydrogenase): DTC
- CYP2D6 (cytochrome P450 family 2 subfamily D member 6 (gene/pseudogene)): DTC
- MAPK1 (mitogen-activated protein kinase 1): DTC
- CYP1A2 (cytochrome P450 family 1 subfamily A member 2): DTC
- MAPT (microtubule associated protein tau): DTC
- ALOX15 (arachidonate 15-lipoxygenase): DTC
